Phenotype: resistance to chemicals: decreased (itraconazole)
Species: Candida albicans SC5314
Database: Candida Genome Database phenotype annotations
Parent terms: is a resistance to chemicals: decreased

Genes whose perturbation gives this phenotype (32):
- AGE3 (Age3p): null, homozygous diploid, classical genetics PMID:20700541
- CAS4 (Cas4p): null, heterozygous diploid, classical genetics, sensitivity is intermediate between that of the homozygous null mutant and wild type PMID:18843050; null, homozygous diploid, classical genetics PMID:18843050
- GSC1 (1,3-beta-glucan synthase): unspecified, unknown ploidy, classical genetics PMID:15793151
- DOA1 (Doa1p): null, homozygous diploid, classical genetics PMID:17379712
- ATG1 (serine/threonine protein kinase): null, homozygous diploid, classical genetics PMID:39722442
- CYB5 (Cyb5p): null, homozygous diploid, classical genetics PMID:15328107
- RTA2 (phospholipid-translocating ATPase): null, homozygous diploid, classical genetics PMID:19002381
- SRV2 (adenylate cyclase-binding protein): null, homozygous diploid, classical genetics PMID:14506030
- CAALFM_C208100WA (uncharacterized protein): overexpression, homozygous diploid, classical genetics PMID:23620174
- PPH21 (phosphoprotein phosphatase 2A catalytic subunit): null, homozygous diploid, classical genetics PMID:41011426
- IPT1 (inositolphosphotransferase): null, homozygous diploid, classical genetics PMID:16048959
- SOG2 (Sog2p): null, heterozygous diploid, classical genetics, sensitivity is intermediate between that of the homozygous null mutant and wild type PMID:18843050; null, homozygous diploid, classical genetics PMID:18843050
- HYM1 (Hym1p): null, homozygous diploid, classical genetics PMID:18843050; null, heterozygous diploid, classical genetics, sensitivity is intermediate between that of the homozygous null mutant and wild type PMID:18843050
- ARV1 (sterol homeostasis protein): null, homozygous diploid, classical genetics PMID:22142782
- ATG9 (autophagy protein): null, homozygous diploid, classical genetics PMID:39722442
- PLC1 (phosphatidylinositol phospholipase C): null, heterozygous diploid, classical genetics PMID:16207920
- SAP9 (aspartyl protease): null, homozygous diploid, classical genetics PMID:16269404
- EFG1 (KilA-N domain-containing central transcriptional regulator EFG1): null, homozygous diploid, classical genetics PMID:20491944
- CDR2 (Cdr2p): null, homozygous diploid, classical genetics, slight decrease PMID:19223631
- FZO1 (mitofusin): null, homozygous diploid, classical genetics PMID:23979757
- IRE1 (bifunctional endoribonuclease/protein kinase): null, homozygous diploid, classical genetics PMID:40321158
- CDR1 (ATP-binding cassette multidrug transporter): null, homozygous diploid, classical genetics PMID:8891134; reduction of function, heterozygous diploid, classical genetics, D327N, D327A, D1026N, D1026A, and D327N/D1026N mutations lead to severely impaired ATPase activity a PMID:17144665; null, homozygous diploid, classical genetics PMID:19223631
- CMP1 (calcineurin catalytic subunit A): null, homozygous diploid, classical genetics, wild-type MIC, but decreased survival at drug concentrations over MIC PMID:12753189
- PPZ1 (salt homeostasis regulator): null, homozygous diploid, classical genetics PMID:39709149
- NSG2: null, homozygous diploid, classical genetics PMID:29515531
- TOP2 (DNA topoisomerase 2): overexpression, aneuploid, classical genetics PMID:20223895
- CYR1 (adenylate cyclase): null, homozygous diploid, classical genetics, drug sensitivity of the mutant is enhanced by MDL-12330A and partially rescued by cAMP PMID:14506030
- KIC1 (putative serine/threonine protein kinase): null, homozygous diploid, classical genetics PMID:18843050; null, heterozygous diploid, classical genetics, sensitivity is intermediate between that of the homozygous null mutant and wild type PMID:18843050
- CBK1 (serine/threonine protein kinase): null, homozygous diploid, classical genetics PMID:18843050; null, heterozygous diploid, classical genetics, sensitivity is intermediate between that of the homozygous null mutant and wild type PMID:18843050
- SAP10 (aspartyl protease SAP10): null, homozygous diploid, classical genetics PMID:16269404
- UPC2 (Upc2p): null, homozygous diploid, classical genetics PMID:15590814
- MOB2 (Mob2p): null, homozygous diploid, classical genetics PMID:18843050; null, heterozygous diploid, classical genetics, sensitivity is intermediate between that of the homozygous null mutant and wild type PMID:18843050
